Metolazone Action Pathway
Mus musculus, SMPDB, Enrichment Map gene sets

Identifier: SMP0000105
Note: members projected from human orthologs

Genes (27):
- Slc7a6 (solute carrier family 7 (cationic amino acid transporter, y+ system), member 6)
- Atp1b2 (ATPase, Na+/K+ transporting, beta 2 polypeptide)
- Slc7a5 (solute carrier family 7 (cationic amino acid transporter, y+ system), member 5)
- Atp1b1 (ATPase, Na+/K+ transporting, beta 1 polypeptide)
- Atp1a1 (ATPase, Na+/K+ transporting, alpha 1 polypeptide)
- Atp1a3 (ATPase, Na+/K+ transporting, alpha 3 polypeptide)
- Slc12a3 (solute carrier family 12, member 3)
- Slc7a9 (solute carrier family 7 (cationic amino acid transporter, y+ system), member 9)
- Slc14a2 (solute carrier family 14 (urea transporter), member 2)
- Slc12a6 (solute carrier family 12, member 6)
- Slc7a7 (solute carrier family 7 (cationic amino acid transporter, y+ system), member 7)
- Scnn1b (sodium channel, nonvoltage-gated 1 beta)
- Slc22a6 (solute carrier family 22 (organic anion transporter), member 6)
- Slc12a1 (solute carrier family 12, member 1)
- Nr3c2 (nuclear receptor subfamily 3, group C, member 2)
- Slc22a2 (solute carrier family 22 (organic cation transporter), member 2)
- Scnn1g (sodium channel, nonvoltage-gated 1 gamma)
- Atp1a2 (ATPase, Na+/K+ transporting, alpha 2 polypeptide)
- Slc3a1 (solute carrier family 3, member 1)
- Slc38a4 (solute carrier family 38, member 4)
- Slc3a2 (solute carrier family 3 (activators of dibasic and neutral amino acid transport), member 2)
- Atp1b3 (ATPase, Na+/K+ transporting, beta 3 polypeptide)
- Scnn1a (sodium channel, nonvoltage-gated 1 alpha)
- Clcnkb (chloride channel, voltage-sensitive Kb)
- Slc6a20a (solute carrier family 6 (neurotransmitter transporter), member 20A)
- Slc7a8 (solute carrier family 7 (cationic amino acid transporter, y+ system), member 8)
- Slc1a1 (solute carrier family 1 (neuronal/epithelial high affinity glutamate transporter, system Xag), member 1)
